# glioblastoma cell

Organism: Mus musculus
Source: TISSUES (Jensen lab), knowledge channel; confidence from 1 to 5
Aspect: BrendaTissueOBO

Glioblastoma is a general term for malignant forms of astrocytoma.

Genes annotated directly (1):
- Amotl2 (angiomotin-like 2): confidence 4, UniProtKB-RC

Identifier: BTO:0000527
Parent terms: is a astrocytoma cell
